Organism: Homo sapiens
Source: Enrichr library Rummagene transcription factors
Set type: gene sets mined from supplementary tables of open-access papers
Resource: https://rummagene.com/

Genes (112):
GBP3, HLA-DRB3, ATF3, FBXO6, IFI35, HERC6, USP41P, HLA-DRB4, DTX3L, APOL2, FGF13, HLA-DRB1, APOBEC3G, PARP14, HLA-DOA, IFI44L, USP18, STAT1, NMI, ISG20, HELZ2, CD74, EPSTI1, ANGPTL4, SLAMF8,
BOC, IFIT1B, PSMB9, HLA-DRA, CIITA, ISG15, MLKL, SOCS1, LAP3, MX2, IFIT3, NLRC5, SERPING1, RNF213, IRF1, MUC1, TNFRSF14, SQOR, IFITM1, APOL4, OASL, PARP12, TNFAIP2, GBP5, PSMB8,
IFIH1, IDO1, GBP1, IFIT1, OAS3, APOBEC3F, RIGI, MDGA1, ITGA2, C1R, SLC15A3, APOBEC3D, SECTM1, IFIT2, BATF2, C4B_2, APOL1, XAF1, IL18BP, UBE2L6, ICAM1, SAMD9L, CTSS, MAP2, HLA-DRB5,
TAP2, GBP2, THEMIS2, TAP1, HLA-DMA, CCDC3, C4A, RHBDF2, KIAA0040, CXCL9, TBKBP1, ANO4, SP110, OAS2, BST2, MX1, IFITM3, OAS1, APOL6, A2M, C4B, SAMHD1, APOBEC3B, PMAIP1, TLR3,
DDX60, WARS1, APOL3, C1S, PARP9, PSMB10, IL15RA, CSF1, MCUB, TNFSF13B, HAPLN3, APOBEC3H

Gene set: PMC10195082-elife-82057-supp1.xlsx-RNAseq DUX4-DUX4 geneID DUX4
Study: PMC10195082
